# DAAM2-AS1

Organism: Homo sapiens
Source: Enrichr library lncHUB lncRNA Co-Expression
Set type: genes whose expression correlates most with the named gene across public RNA-seq samples
Resource: https://amp.pharm.mssm.edu/lnchub/

Genes (100):
ADCY2, ADCY8, ADCYAP1R1, ADGRB3, AHCYL1, ALDOC, AMER2, APC, APC2, ARNT2, ATP1A2, B3GAT2, CADM2, CASTOR3P, CDH20, CLASP2, CLCN6, CTNND2, DAAM2, DCLK2, DENND5A, DIPK1C, DNAJC18, DTNA, ETNPPL,
FAM107A, FAM168A, FEZ1, FMN2, FMNL2, FRMPD3, FUT9, GABRG1, GFAP, GNAO1, GPM6A, GPM6B, GPR75, GPRC5B, GRIK4, HEPACAM, HEPN1, IL17D, IL9, IQCK, JAM2, KCNJ10, KCNN3, KIF1B, KLHL32,
LIX1, LLGL1, LSAMP, LUZP2, MLC1, MOCS1, MRO, MTSS2, MTURN, NACC2, NCAM1, NDRG2, NKAIN3, NKAIN4, NRXN1, NTRK2, OPHN1, P2RY12, PAQR6, PCDHGA3, PCDHGB5, PCYT1B, PEA15, PHLPP1, PLEKHB1,
PLP1, PPP2R2B, QKI, RAB41, RFTN2, RFX4, RND2, SALL2, SEPTIN3, SLC1A3, SLC25A53, SLCO1A2, SLCO1C1, SLITRK2, SNN, SPAG9, SPARCL1, SYT11, THRA, TMOD2, TTYH1, TTYH2, WASF3, ZBTB47, ZCCHC24
